Organism: Xenopus laevis
Source: Xenbase phenotype annotations

Genes whose perturbation gives this phenotype (4):
- gdf6.L (growth differentiation factor 6 L homeolog): morpholino injection PMID:17010201
- pitx3.S (paired like homeodomain 3 S homeolog): morpholino injection PMID:22826267
- pitx3.L (paired like homeodomain 3 L homeolog): morpholino injection PMID:22826267
- gdf6.S (growth differentiation factor 6 S homeolog): morpholino injection PMID:17010201

Phenotype: decreased size of the eye primordium
An abnormal reduction in the size of the eye primordium.
Identifier: XPO:0103337
Synonyms: abnormally small eye primordium
